chronic inflammatory demyelinating polyradiculoneuropathy
Danio rerio, Alliance of Genome Resources disease annotations

An autoimmune disease of peripheral nervous system that is characterized by inflammation of nerve roots and peripheral nerves and destruction of the fatty protective covering (myelin sheath) over the nerves. This affects how fast the nerve signals are transmitted and leads to loss of nerve fibers.

Identifier: DOID:5213
Synonyms: chronic inflammatory demyelinating polyneuropathy; chronic inflammatory polyradiculoneuropathies; Chronic Inflammatory Polyradiculoneuropathy; Chronic Inflammatory Polyradiculopathies; Chronic Inflammatory Polyradiculopathy; CIDP
Parent terms: is a autoimmune disease of peripheral nervous system; is a polyradiculoneuropathy; is a demyelinating polyneuropathy
Evidence codes: IEA electronic annotation

Associated genes (1):
- mmp9 (matrix metallopeptidase 9): marker via orthology, IEA based on MMP9 (Hsa)
